Kinase: YES1 (YES proto-oncogene 1, Src family tyrosine kinase)
Organism: Homo sapiens
Source: KEA3, PhosD.All library
Content: substrates predicted by PhosD

Predicted substrates (855):
ASAP1, CAMK1, NEK8, EIF4B, CNKSR1, CIB1, NCK2, ITK, BCR, EPB41L3, SLA2, MRPL43, TRPV1, RRAD, IL15RA, RNF168, MOK, FYN, BRAF, MAP4K5, TXK, RAD23B, HLA-A, CDK6, LRRK1,
PRMT2, UHRF2, RHEB, F13A1, LONRF3, EIF3G, PRKD2, IRAK1, MAP3K7, ABL2, RBM39, PRKAR2A, CD3G, TYK2, AURKA, IL7R, L1CAM, SH2B2, ECT2, GAB2, ZMIZ1, IRF3, PSMD10, BMX, CLIC4,
CAPN2, RNF20, PTPN4, RHOJ, MTOR, NFATC2, TRIM27, SOCS1, GRAP2, TRIM5, TESK2, CHFR, BIN1, IFNAR1, NEK6, RPS6KA5, MAP3K5, TRIM37, ACTN1, SNX18, SNRNP70, HNRNPR, CD55, LIMK1, CTTNBP2,
CDC7, MAP2K1, CDK14, DUS3L, CDK17, RPS6KB1, ARF1, STAT3, PTK2B, S100B, KDM2A, KMT2B, ARRB1, ZGPAT, MAPKAPK3, TYRO3, MAPK1, RAP1A, NFIC, NUP50, DPF1, MAPKAPK2, LIFR, STAT6, NOTCH3,
DYRK3, NLK, TRIM63, VCAM1, ARHGAP21, RHOG, S100A11, TNS3, PLEKHF2, FRS2, TRRAP, NUAK1, HNRNPC, SH3GL2, NFKBIA, ARHGEF16, CD48, AIRE, EPB41L2, MDC1, SRSF1, PRKCZ, MEX3B, ULK1, RAB2B,
YES1, PRKN, PDGFRB, EZR, TXNDC12, DAPK1, LIMK2, SNRPA, RPS6KA4, PPIL4, GAB3, C6, ARHGAP9, DNM3, SMAD7, HCLS1, SHC1, ATF7IP, RALA, RPS6KA2, LATS2, LCK, NPR2, PLD2, CDC37L1,
PLK1, ANKZF1, TRIM21, RAF1, AGR2, PABPN1, MYLK, CDC42, RAPGEF6, YWHAG, MAP4K2, HLA-DRB4, ITSN1, ARHGEF1, UBL4A, PACSIN3, CAMKK1, PIK3R2, SYNJ2, AMPH, LCP2, CNTFR, RBPJ, TNKS2, PTPRZ1,
AKT3, BRSK1, S100A10, SMAD5, NEK1, CD2, STK4, ARFRP1, RASA3, CSF2RB, ERBB2, DCLK2, STK38, SRSF4, TXN, FLT1, BMI1, TUT1, BRPF3, RNF8, KRIT1, TAOK2, CDK3, MAP3K1, MERTK,
PDIA2, MAPK3, BIRC2, DPYSL4, YWHAE, SRSF2, FCGR2C, ZNF423, MINK1, HNRNPH2, PKM, PTPN6, SGK1, NEO1, DDR2, RAB38, SQSTM1, GSTZ1, MAPK13, STAT5A, DRG1, AKT2, CRK, FGFR1, AK5,
BTK, PPP1R12A, CDKN2C, FN1, EPHA4, ABI1, ISG15, GRAP, TTN, UBA52, CSNK1A1, UNC5C, CEP170, OSBPL1A, GSTP1, CDKL5, PLCG2, GRB10, DAPK3, RND3, CDK2, BCAR1, MEX3C, CDK5, SRPK1,
PIK3R1, UBASH3A, IRS2, BAG1, PAK6, IKBKB, TRPV4, CD244, CDK11B, PRAM1, MST1R, BAG6, RIPK1, DOK3, CAPNS1, NFATC1, CRKL, PECAM1, TLN1, CASKIN1, VAV2, NPHS1, JAK2, RET, CBLC,
PUF60, SOCS6, KIT, MATR3, SMAD1, FLT4, GAB1, PRKACA, CAD, SNIP1, PDE6D, EIF2AK2, KDR, TRIM28, CAMKK2, RAB3B, EVL, GSK3A, RAB25, ARL5B, WNK1, DOCK3, ING1, PAK4, CSNK1D,
CDKN2B, SF3B4, RIN3, ARHGEF2, HGS, ACVR1B, SRC, KCNJ3, NTRK3, TRIM32, SH3BP2, HNRNPF, PDCD6, SRGAP2, PHF10, PRKX, RNF2, REPS2, GTF2E1, PBK, G3BP2, WASL, NTRK2, DCC, EPHB2,
EFTUD2, SPTA1, HCN2, EPB41L1, ZC3H13, YWHAH, RIMS1, PTPRJ, HUWE1, INPP5D, MAP3K20, FBXL19, RAB13, DPF3, EPHB4, IRF7, TRAF4, NOTCH4, CD2AP, MAP3K8, EPS15, TNIK, CASS4, CDKN2A, TJP2,
SVIL, GRK2, TRIB3, CD79B, REM1, NUAK2, DOK1, VAV1, USP49, PDIK1L, TGFBR1, CBL, PIAS3, MDM4, EGFR, RAI14, BAZ2A, PRKDC, APBA2, TJP1, NCF4, CHEK1, GRB2, PNKP, AKAP13,
TP53, RAC1, NPM3, PJA2, CDK13, FGD6, NFKBIB, NCK1, CDK9, CSNK1E, GUCY2D, DGKI, ITGB4, UBASH3B, TEK, SELL, MARK2, ARF6, MCRS1, NEDD9, SRSF8, SYK, TAF15, MAPK6, SSB,
FRK, MYLK4, ARHGEF11, PRKCI, FLT3, NFATC4, STK25, EPHB1, EHMT1, MYO7A, OSTF1, TIAL1, PSG9, BLNK, HDAC6, ARHGEF7, TRAIP, APBB1IP, ZAP70, CBLB, RELA, HLA-B, TRIM8, MAPK7, RNF11,
PTPRF, SHANK3, NUMB, PTPRG, COL14A1, TRPC6, MAP2K4, CDK10, GSK3B, RRAS, FGFR4, ELAVL1, PAPPA2, GIT1, STAT5B, GSN, MAPK12, PRKCA, KSR1, PHLDB2, PRKD3, DAB2, P4HB, AMHR2, RHOU,
THY1, PDGFRA, HLCS, MYO1E, BLK, UBB, ELAVL3, EIF2AK4, DOK4, ACTN4, DYRK1B, RBM25, ALK, PRKCQ, EEF1G, SMAD4, CD226, PSKH2, SH3GL3, ZNF521, DPF2, SFPQ, PTPRO, PRKG2, PAK5,
CERT1, CHD3, TP63, EFS, FLNB, RNPS1, EPHA1, SUMO3, RADIL, FLNC, SMAD9, RHOA, RPS27A, MAP3K14, CDK16, BRCA1, TNK1, FGFR3, EPHA8, RIMS2, PRKAR1A, PRDX1, MID2, SH2D3C, CDK1,
ICAM3, RGS3, MAP2K2, CDK18, S100A6, SREK1, RPH3A, STAT1, PTPRB, WEE1, CDC37, AURKB, PRDX4, ENAH, EPHB3, ELMO2, CTTN, RIOK2, IL3RA, REL, FCGR1A, BARD1, BAIAP2, MAG, STK11,
MARK4, LRIG1, CDK4, SPTBN1, MAP3K10, PRDX6, PPP1R13L, GRB7, MTPN, CALU, EPHA3, IGSF8, MAP4K1, PIK3CG, SHANK2, STAP2, PML, TXNIP, ARHGAP26, IRF9, FCGR2B, RAPGEF3, DYRK1A, NEK2, SMAD6,
CHUK, CD4, CSMD2, EEF2, TRIM72, RHEBL1, MSN, RIN1, PRKG1, DPYSL2, SNCAIP, NEDD8, EPB41, ASAP2, SPTBN4, G3BP1, DLG4, ARAF, EIF2AK1, CBLL1, SUMO4, NOTCH1, DOCK1, PLCG1, EIF5B,
STUB1, PTPN13, SAMSN1, IGF1R, TRIM39, KANK1, HRNR, SASH3, MKNK2, MAP3K4, SORBS1, STK38L, YWHAB, SH3PXD2A, RAC2, MARK1, MAPK10, ASB16, PABPC4, ABL1, MATK, CSNK1G1, TGM2, TIE1, HLA-DRB1,
SUPT6H, RAD23A, ARRB2, RBSN, UNC119, KRAS, DAG1, PIAS4, CSK, MEX3D, ICAM1, PLK3, DTX1, CDKL2, RMND5B, TNK2, TRA2B, STK36, CHEK2, PRKAR1B, RASA1, DUSP15, HNRNPA0, CSNK2A2, LRRK2,
CYTH1, DOCK4, CD19, ALYREF, NFKB2, CSNK2A1, STK35, MCAM, UTRN, ICAM2, RALGPS2, PLCB1, HNRNPA1, SH3BP4, MAPKAPK5, CAMK4, CAMK2G, ANKRD12, HLA-DRB5, SIK1, RPS6KA3, EWSR1, PRKACB, DNM1, COP1,
PAK1, WAS, TRIM11, CDK11A, TRIM23, RASAL3, AKT1, EPHA2, DNM2, DPYSL5, RNF32, AFDN, MKNK1, MAP3K11, MAPK8, MOS, PSG2, RPS6KA1, TSSK2, SORBS3, TRIM33, SMAD3, FUS, MAP3K3, SLA,
MUSK, MPRIP, MAPK14, MAK, CLIC5, SH3KBP1, TP53BP2, TRIM29, APBB2, RASIP1, CAPN1, NTRK1, GABBR1, PAK2, SKAP2, MAP3K15, NCKIPSD, ITSN2, CDK15, HCK, KSR2, HNRNPM, LTK, CAPN11, ENO1,
TRMT2A, UBXN1, PTK2, MID1, RNF25, MYCBP2, SOS2, PDPK1, EPS8L2, NUCLEOLIN, KCNH2, HCN4, DCUN1D1, EPOR, SH3GL1, TAF3, SFN, RIPK3, FYB1, FGR, ALS2, PDC, TSSK6, PIK3C2B, PTPN11,
YWHAQ, CSF1R, IKBKE, FCGR2A, UBD, SPTAN1, PRKCE, RELB, GRK5, RPL23A, SH3RF2, SIK2, TRAF6, MAP2K6, RAPGEF2, DYRK2, TBK1, PRKAA2, FLNA, PRKD1, SKAP1, CPSF4, ROCK1, PIK3CA, HNRNPD,
TARDBP, ASCC2, EPHA5, CILK1, STK33, MAP2K5, CD79A, MYBPC2, HIPK1, ROS1, SEMA7A, RAPGEF4, CD46, MET, NONO, CRACR2A, ENO3, HRAS, CDK7, FGFR2, RAC3, CD33, CPSF6, NFKB1, PTBP1,
KANK4, NFASC, ARHGAP33, ING4, TSFM, HLA-DRB3, IL2RB, VASP, TSSK3, CRMP1, IRAK2, TRAF2, SUMO2, RYK, NOXA1, YWHAZ, PRKCD, RCHY1, BCL3, ARHGAP32, TNS1, NCAM1, NRAS, FGD1, IRF8,
HNRNPH1, MSL2, PABPC1, SH2D1A, LYN, JAK1, NPM1, NFKBIE, FER, MAP3K2, IRS4, SORBS2, BSPRY, CDKN2D, HLA-DRA, SMAD2, AXL, INPPL1, FNBP1, PRKCH, SAFB, PTPRK, PRDX2, CAMK2B, NSD1,
KIF1C, SRGAP1, MKI67, RASL12, DBNL, SOCS2, JAK3, STK39, MARK3, PRKAA1, TBC1D4, FSD1, PTPN3, PPARGC1A, TGFBR2, IRS1, CNTN1, SELE, PIK3CB, PTPN14, HNRNPL, RAP1B, TNS4, SUMO1, RNF185,
SOS1, XIAP, RRAS2, RIPK2, INSR
